Abnormal morphology of right ventricular trabeculae
Homo sapiens, Human Phenotype Ontology gene annotations

Any structural anomaly of the muscular columns which project from the inner surface of the right ventricle of the heart (cardiac trabeculae, trabeculae carneae).

Identifier: HP:0031193
Parent terms: is a Abnormal morphology of myocardial trabeculae

Genes with this phenotype in their diseases (1):
- JUP (junction plakoglobin): Naxos disease (OMIM:601214, 23/26)
